microRNA set: NONHSAG009416
Species: Homo sapiens
Database: miEAA, NPInter precursor

microRNAs (8):
hsa-mir-181c, hsa-mir-320a, hsa-mir-181d, hsa-mir-216b, hsa-mir-148a, hsa-mir-148b, hsa-mir-6838, hsa-mir-194-2
